GO term: regulation of sprouting angiogenesis
Species: Rattus norvegicus
Database: Gene Ontology annotations
Description: Any process that modulates the frequency, rate or extent of sprouting angiogenesis.
Identifier: GO:1903670
Parent terms: is a regulation of angiogenesis
Regulates: regulates sprouting angiogenesis
Child terms with annotated genes: negative regulation of sprouting angiogenesis (30); positive regulation of sprouting angiogenesis (37)
Aspect: biological process
Evidence codes: IBA biological aspect of ancestor; IEA electronic annotation; ISO sequence orthology; ISS sequence or structural similarity

Genes annotated directly (6):
- Adgrg6 (adhesion G protein-coupled receptor G6): involved in, ISO
- Ceacam1 (CEA cell adhesion molecule 1): involved in, ISS; ISO
- Glul (glutamate-ammonia ligase): involved in, ISS; ISO
- Ppp1r16b (protein phosphatase 1, regulatory subunit 16B): involved in, IBA
- Rhoj (ras homolog family member J): involved in, ISO
- Tspan18 (tetraspanin 18): involved in, IEA; ISO

Shown not to apply (3):
- Fgf16 (fibroblast growth factor 16): involved in, ISO
- Fgf18 (fibroblast growth factor 18): involved in, ISO
- Mir23a (microRNA 23a): involved in, ISO

Further genes annotated to more specific terms (65):
- Alox5 (arachidonate 5-lipoxygenase)
- Bmper (BMP-binding endothelial regulator)
- Clic3 (CLIC family member 3)
- Creb3l1 (cAMP responsive element binding protein 3-like 1)
- Dll1 (delta like canonical Notch ligand 1)
- Dsg2 (desmoglein 2)
- E2f2 (E2F transcription factor 2)
- Epn1 (Epsin 1)
- Epn2 (epsin 2)
- Fgf1 (fibroblast growth factor 1)
- Fgf2 (fibroblast growth factor 2)
- Flt1 (Fms related receptor tyrosine kinase 1)
- Fut1 (fucosyltransferase 1)
- Ghrl (ghrelin and obestatin prepropeptide)
- Ghsr (growth hormone secretagogue receptor)
- Hif1a (hypoxia inducible factor 1 subunit alpha)
- Hmgb1 (high mobility group box 1)
- Il10 (interleukin 10)
- Itga5 (integrin subunit alpha 5)
- Jak1 (Janus kinase 1)
- Jcad (junctional cadherin 5 associated)
- Jmjd8 (jumonji domain containing 8)
- Klf2 (KLF transcription factor 2)
- Klf4 (KLF transcription factor 4)
- Mir1 (microRNA 1)
- Mir106a (microRNA 106a)
- Mir1224 (microRNA 1224)
- Mir125a (microRNA 125a)
- Mir126a (microRNA 126a)
- Mir138-1 (microRNA 138-1)
- Mir138-2 (microRNA 138-2)
- Mir17 (microRNA 17)
- Mir18a (microRNA 18a)
- Mir19a (microRNA 19a)
- Mir1a-1 (microRNA 1a-1)
- Mir20a (microRNA 20a)
- Mir210 (microRNA 210)
- Mir221 (microRNA 221)
- Mir30b (microRNA 30b)
- Mir30c1 (microRNA 30c-1)
- Mir30c2 (microRNA 30c-2)
- Mir30e (microRNA 30e)
- Mir31 (microRNA 31)
- Mir34a (microRNA 34a)
- Mir375 (microRNA 375)
- Mir377 (microRNA 377)
- Mir92a1 (microRNA 92a-1)
- Mir92a2 (microRNA 92a-2)
- Pdpk1 (3-phosphoinositide dependent protein kinase-1)
- Pik3cb (phosphatidylinositol-4,5-bisphosphate 3-kinase, catalytic subunit beta)
- Pkm (pyruvate kinase M1/2)
- S100a1 (S100 calcium binding protein A1)
- Sema6a (semaphorin 6A)
- Sh2b3 (SH2B adaptor protein 3)
- Shh (sonic hedgehog signaling molecule)
- Slc39a12 (solute carrier family 39 member 12)
- Smad1 (SMAD family member 1)
- Stard13 (StAR-related lipid transfer domain containing 13)
- Synj2bp (synaptojanin 2 binding protein)
- Tgm2 (transglutaminase 2)
- Thbs1 (thrombospondin 1)
- Tjp1 (tight junction protein 1)
- Tnn (tenascin N)
- Vegfa (vascular endothelial growth factor A)
- Zfp354c (zinc finger protein 354C)
